# Fatty Acid Oxidation Defects

Organism: Homo sapiens
Source: PanelApp Australia gene panels (green: diagnostic grade; amber: borderline; red: low evidence)

Genes on the panel (33):
- ACAD9 (acyl-CoA dehydrogenase family member 9): green, (biallelic; Mitochondrial complex I deficiency, nuclear type 20, MIM# 611126)
- ACADL (acyl-CoA dehydrogenase long chain): red, (biallelic; Long chain acyl-CoA dehydrogenase deficiency MONDO:0020531) PMID:24591516 PMID:31399326
- ACADM (acyl-CoA dehydrogenase medium chain): green, (biallelic; Acyl-CoA dehydrogenase, medium chain, deficiency of, MIM# 201450)
- ACADS (acyl-CoA dehydrogenase short chain): amber, (biallelic; Acyl-CoA dehydrogenase, short-chain, deficiency of, MIM# 201470; MONDO:0008722)
- ACADSB (acyl-CoA dehydrogenase short/branched chain): green, (biallelic; 2-methylbutyrylglycinuria MIM#610006) PMID:11013134 PMID:17945527
- ACADVL (acyl-CoA dehydrogenase very long chain): green, (biallelic; VLCAD deficiency, MIM# 201475)
- ACAT1 (acetyl-CoA acetyltransferase 1): green, (biallelic; Alpha-methylacetoacetic aciduria, MIM#203750; Deficiency of acetyl-CoA acetyltransferase) PMID:17236799 PMID:1715688
- ACSL5 (acyl-CoA synthetase long chain family member 5): red, (biallelic; Diarrhoea 13, MIM# 	620357)
- CPT1A (carnitine palmitoyltransferase 1A): green, (biallelic; CPT deficiency, hepatic, type IA, MIM# 255120) PMID:12189492
- CPT2 (carnitine palmitoyltransferase 2): green, (biallelic; CPT II deficiency, infantile 600649; CPT II deficiency, lethal neonatal 608836)
- ECHS1 (enoyl-CoA hydratase, short chain 1): green, (biallelic; Mitochondrial short-chain enoyl-CoA hydratase 1 deficiency, MIM#	616277) PMID:31399326 PMID:25125611
- ETFA (electron transfer flavoprotein subunit alpha): green, (biallelic; Glutaric acidemia IIA, MIM# 231680)
- ETFB (electron transfer flavoprotein subunit beta): green, (biallelic; Glutaric acidemia IIB, MIM# 231680)
- ETFDH (electron transfer flavoprotein dehydrogenase): green, (biallelic; Glutaric acidemia IIC, MIM# 231680)
- ETHE1 (ETHE1 persulfide dioxygenase): green, (biallelic; Ethylmalonic encephalopathy, MIM#	602473) PMID:18593870
- FLAD1 (flavin adenine dinucleotide synthetase 1): green, (biallelic; Lipid storage myopathy due to flavin adenine dinucleotide synthetase deficiency, MIM#	255100) PMID:25058219 PMID:27259049
- GLUD1 (glutamate dehydrogenase 1): green, (monoallelic; Hyperinsulinism-hyperammonemia syndrome, MIM# 606762) PMID:11214910 PMID:11297618
- HADH (hydroxyacyl-CoA dehydrogenase): green, (biallelic; 3-hydroxyacyl-CoA dehydrogenase deficiency, MIM# 231530; Hyperinsulinemic hypoglycemia, familial, 4, MIM# 609975)
- HADHA (hydroxyacyl-CoA dehydrogenase trifunctional multienzyme complex subunit alpha): green, (biallelic; LCHAD deficiency, MIM# 609016)
- HADHB (hydroxyacyl-CoA dehydrogenase trifunctional multienzyme complex subunit beta): green, (biallelic; Trifunctional protein deficiency, MIM# 609015) PMID:30682426 PMID:28515471
- HMGCL (3-hydroxy-3-methylglutaryl-CoA lyase): green, (biallelic; HMG-CoA lyase deficiency, MIM# 246450) PMID:8617516
- HMGCS2 (3-hydroxy-3-methylglutaryl-CoA synthase 2): green, (biallelic; HMG-CoA synthase-2 deficiency, MIM# 605911) PMID:33045405
- HSD17B10 (hydroxysteroid 17-beta dehydrogenase 10): green, (x-linked; HSD10 mitochondrial disease, MIM# 300438)
- LPIN1 (lipin 1): green, (biallelic; Myoglobinuria, acute recurrent, autosomal recessive, MIM# 268200) PMID:18817903 PMID:32549891
- MLYCD (malonyl-CoA decarboxylase): green, (biallelic; Malonyl-CoA decarboxylase deficiency, MIM# 248360) PMID:12955715
- NADK2 (NAD kinase 2, mitochondrial): green, (biallelic; 2,4-dienoyl-CoA reductase deficiency, MIM#	616034) PMID:24847004 PMID:27940755
- OXCT1 (3-oxoacid CoA-transferase 1): green, (biallelic; Succinyl CoA:3-oxoacid CoA transferase deficiency MIM#245050) PMID:8751852 PMID:10964512
- PPARG (peroxisome proliferator activated receptor gamma): red, (unknown)
- SLC22A5 (solute carrier family 22 member 5): green, (biallelic; Carnitine deficiency, systemic primary, MIM# 212140)
- SLC25A20 (solute carrier family 25 member 20): green, (biallelic; Carnitine-acylcarnitine translocase deficiency, MIM# 212138) PMID:15363639 PMID:15365988
- SLC52A2 (solute carrier family 52 member 2): green, (biallelic; Brown-Vialetto-Van Laere syndrome 2, MIM#	614707)
- SLC52A3 (solute carrier family 52 member 3): green, (biallelic; Brown-Vialetto-Van Laere syndrome 1, MIM#	211530)
- TAFAZZIN (tafazzin, phospholipid-lysophospholipid transacylase): green, (x-linked; Barth syndrome, MIM# 302060)

Parent terms: is a Metabolic disorders
